# diastolic heart failure

Organism: Homo sapiens
Source: Alliance of Genome Resources disease annotations
Evidence codes: IAGP association of genotype and phenotype; IEA electronic annotation

Heart failure caused by abnormal myocardial relaxation during DIASTOLE leading to defective cardiac filling.

Associated genes (2):
- ACE (angiotensin I converting enzyme): implicated, IAGP PMID:19752885; IAGP PMID:19021695 | implicated via orthology, IEA based on Ace (Rno)
- LEPR (leptin receptor): implicated via orthology, IEA based on Lepr (Rno)

Identifier: DOID:9775
Synonyms: Diastolic Heart Failures
Parent terms: is a congestive heart failure
